Gene list: regulation of peptidyl-serine phosphorylation of stat protein
Species: Homo sapiens
Database: Harmonizome dataset GO Biological Process Annotations
Description: Any process that modulates the frequency, rate or extent of the phosphorylation of a serine residue of a STAT (Signal Transducer and Activator of Transcription) protein. (Gene Ontology, GO_0033139)
Link: http://amigo.geneontology.org/amigo/term/GO:0033139
Set type: biological process
Association: gene-biological process associations from curated gene annotations
Measurement: association by literature curation

Genes (16):
- IFNG (interferon gamma)
- IFNA14 (interferon alpha 14)
- IFNA10 (interferon alpha 10)
- IFNW1 (interferon omega 1)
- IFNK (interferon kappa)
- IFNA16 (interferon alpha 16)
- IFNA4 (interferon alpha 4)
- IFNA17 (interferon alpha 17)
- IFNA8 (interferon alpha 8)
- IFNA7 (interferon alpha 7)
- LIF (LIF interleukin 6 family cytokine)
- IFNB1 (interferon beta 1)
- IFNA21 (interferon alpha 21)
- IFNA5 (interferon alpha 5)
- IFNE (interferon epsilon)
- IFNA6 (interferon alpha 6)
